GO term: lncRNA binding
Species: Schizosaccharomyces pombe
Database: Gene Ontology annotations
Description: Binding to a long noncoding RNA (lncRNA).
Identifier: GO:0106222
Synonyms: long noncoding RNA binding
Parent terms: is a RNA binding
Aspect: molecular function
Evidence codes: EXP inferred from experiment; IDA direct assay; IPI physical interaction

Genes annotated directly (6):
- mei2 (RNA-binding protein Mei2): enables, IPI with sme2 PMID:11818066; IPI with sme2 PMID:24920274; IPI with omt3 PMID:33536434; IPI with PomBase:SPNCRNA.1715 PMID:33536434; 2 more
- seb1 (poly(A)site selection protein Seb1): enables, IDA PMID:24013500; EXP (has input PomBase:SPNCRNA.1698; part of regulatory ncRNA 3'-end processing) PMID:34389684; EXP (has input PomBase:SPNCRNA.1712; part of regulatory ncRNA 3'-end processing) PMID:34389684
- hrr1 (helicase Hrr1): enables, IDA PMID:24013500
- mmi1 (YTH family RNA-binding protein Mmi1): enables, IPI with sme2 PMID:16823445; IPI with sme2 PMID:24493644; IPI with PomBase:SPNCRNA.1712 PMID:24493644; IPI with sme2 PMID:24920274; 5 more
- pir2 (C2H2-type zinc finger domain-containing protein): enables, IDA PMID:32415063
- pab2 (poly(A)-binding protein Pab2): enables, IPI with sme2 PMID:20622014
